Organism: Homo sapiens
Source: TISSUES (Jensen lab), knowledge channel; confidence from 1 to 5
Aspect: BrendaTissueOBO

Genes annotated directly: confidence 4, UniProtKB-RC (6):
RBM14-RBM4, SSX1, SS18, SSX2B, RBM14, ALKBH1

Term: synovial sarcoma cell
A cell of a malignant neoplasm arising in the synovial membrane of the joints and also in synovial cells of tendons and bursae.
Identifier: BTO:0001824
Parent terms: is a sarcoma cell
